# Low density lipoprotein receptors (LRP)

Organism: Homo sapiens
Source: HGNC gene groups

The low-density lipoprotein receptor gene family codes for a class of structurally related cell surface receptors that fulfill diverse biological functions in different organs, tissues, and cell types. The role that is most commonly associated with this evolutionarily ancient family is cholesterol homeostasis (maintenance of appropriate concentration of cholesterol). In humans, excess cholesterol in the blood is captured by low-density lipoprotein (LDL) and removed by the liver via endocytosis of the LDL receptor.

Members (13):
LRP6, VLDLR, LRP11, LDLR, LRP2, LRP5, LRP10, LRP1B, LRP3, LRP12, LRP4, LRP1, LRP8

Identifier: HGNC group 634
